Organism: Homo sapiens
Source: Enrichr library Rummagene transcription factors
Set type: gene sets mined from supplementary tables of open-access papers
Resource: https://rummagene.com/

Genes (136):
- CNN3 (calponin 3)
- HPF1 (histone PARylation factor 1)
- NME2 (NME/NM23 nucleoside diphosphate kinase 2)
- APBA2 (amyloid beta precursor protein binding family A member 2)
- RRAS (RAS related)
- PAM16 (presequence translocase associated motor 16)
- KGD4 (alpha-ketoglutarate dehydrogenase subunit 4)
- TMEM263 (transmembrane protein 263)
- PSMG1 (proteasome assembly chaperone 1)
- DLST (dihydrolipoamide S-succinyltransferase)
- HINT1 (histidine triad nucleotide binding protein 1)
- SEC63 (SEC63 protein translocation regulator)
- CDK4 (cyclin dependent kinase 4)
- VAPB (VAMP associated protein B and C)
- CALCOCO2 (calcium binding and coiled-coil domain 2)
- OLFM1 (olfactomedin 1)
- PLAU (plasminogen activator, urokinase)
- EMD (emerin)
- BORA (BORA aurora kinase A activator)
- CIB1 (calcium and integrin binding 1)
- ARL8B (ARF like GTPase 8B)
- DPYSL3 (dihydropyrimidinase like 3)
- COL4A2 (collagen type IV alpha 2 chain)
- PHF20 (PHD finger protein 20)
- BLVRB (biliverdin reductase B)
- MYDGF (myeloid derived growth factor)
- BPHL (biphenyl hydrolase like)
- BAG3 (BAG cochaperone 3)
- SMOX (spermine oxidase)
- THRB (thyroid hormone receptor beta)
- QTGAL (queuosine-tRNA galactosyltransferase)
- NME2P1 (NME2 pseudogene 1)
- DUSP7 (dual specificity phosphatase 7)
- PISD (phosphatidylserine decarboxylase)
- DDHD2 (DDHD domain containing 2)
- TRPV2 (transient receptor potential cation channel subfamily V member 2)
- TUBA1A (tubulin alpha 1a)
- CASP6 (caspase 6)
- TSPAN5 (tetraspanin 5)
- TAOK2 (TAO kinase 2)
- ZFAND5 (zinc finger AN1-type containing 5)
- EIF5A2 (eukaryotic translation initiation factor 5A2)
- EEF1A2 (eukaryotic translation elongation factor 1 alpha 2)
- GAPVD1 (GTPase activating protein and VPS9 domains 1)
- TGOLN2 (trans-golgi network protein 2)
- MYO5A (myosin VA)
- ARHGAP5 (Rho GTPase activating protein 5)
- TGFB1I1 (transforming growth factor beta 1 induced transcript 1)
- SLC39A6 (solute carrier family 39 member 6)
- MTPAP (mitochondrial poly(A) polymerase)
- SEC14L1 (SEC14 like lipid binding 1)
- APLNR (apelin receptor)
- SMURF2 (SMAD specific E3 ubiquitin protein ligase 2)
- OLFML3 (olfactomedin like 3)
- GABARAPL2 (GABA type A receptor associated protein like 2)
- MAFF (MAF bZIP transcription factor F)
- ZNF276 (zinc finger protein 276)
- ACOT9 (acyl-CoA thioesterase 9)
- ARL5A (ARF like GTPase 5A)
- TNNI3 (troponin I3, cardiac type)
- RADIL (Rap associating with DIL domain)
- HPS6 (HPS6 biogenesis of lysosomal organelles complex 2 subunit 3)
- CFAP45 (cilia and flagella associated protein 45)
- SETD3 (SET domain containing 3, actin N3(tau)-histidine methyltransferase)
- WFS1 (wolframin ER transmembrane glycoprotein)
- PCYOX1 (prenylcysteine oxidase 1)
- DNAJC21 (DnaJ heat shock protein family (Hsp40) member C21)
- GMPPB (GDP-mannose pyrophosphorylase B)
- ADAM17 (ADAM metallopeptidase domain 17)
- ATF7IP (activating transcription factor 7 interacting protein)
- FAM114A1 (family with sequence similarity 114 member A1)
- SMYD2 (SET and MYND domain containing 2)
- MAGED2 (MAGE family member D2)
- MTOR (mechanistic target of rapamycin kinase)
- HSPB1 (heat shock protein family B (small) member 1)
- SNU13 (small nuclear ribonucleoprotein 13)
- SOD1 (superoxide dismutase 1)
- PGM1 (phosphoglucomutase 1)
- CRELD2 (CRELD disulfide isomerase 2)
- CSRNP1 (cysteine and serine rich nuclear protein 1)
- CLIC1 (CLIC family member 1)
- NAA50 (N-alpha-acetyltransferase 50, NatE catalytic subunit)
- USE1 (unconventional SNARE in the ER 1)
- TOLLIP (toll interacting protein)
- ZC2HC1A (zinc finger C2HC-type containing 1A)
- COPB2 (coat protein complex I subunit beta 2)
- PPFIBP2 (PPFIB scaffold protein 2)
- FRMD8 (FERM domain containing 8)
- ZNF618 (zinc finger protein 618)
- ABL2 (ABL proto-oncogene 2, non-receptor tyrosine kinase)
- NDRG4 (NDRG family member 4)
- PAFAH1B2 (platelet activating factor acetylhydrolase 1b catalytic subunit 2)
- NTMT1 (N-terminal Xaa-Pro-Lys N-methyltransferase 1)
- EIF5AL1 (eukaryotic translation initiation factor 5A like 1)
- EED (embryonic ectoderm development)
- CNTFR (ciliary neurotrophic factor receptor)
- ADAMTS10 (ADAM metallopeptidase with thrombospondin type 1 motif 10)
- CYP51A1 (cytochrome P450 family 51 subfamily A member 1)
- VAT1 (vesicle amine transport 1)
- KHDRBS1 (KH RNA binding domain containing, signal transduction associated 1)
- OPTN (optineurin)
- MYBBP1A (MYB binding protein 1a)
- BPGM (bisphosphoglycerate mutase)
- NDUFS8 (NADH:ubiquinone oxidoreductase core subunit S8)
- CTPS1 (CTP synthase 1)
- PTDSS2 (phosphatidylserine synthase 2)
- ATP13A2 (ATPase cation transporting 13A2)
- MARK4 (microtubule affinity regulating kinase 4)
- ENOX1 (ecto-NOX disulfide-thiol exchanger 1)
- CCT2 (chaperonin containing TCP1 subunit 2)
- GGNBP2 (gametogenetin binding protein 2)
- EIF5A (eukaryotic translation initiation factor 5A)
- EI24 (EI24 autophagy associated transmembrane protein)
- NME1-NME2 (NME1-NME2 readthrough)
- GALE (UDP-galactose-4-epimerase)
- PTTG1 (PTTG1 regulator of sister chromatid separation, securin)
- THRA (thyroid hormone receptor alpha)
- SMCHD1 (structural maintenance of chromosomes flexible hinge domain containing 1)
- ABCB6 (ATP binding cassette subfamily B member 6 (LAN blood group))
- PANK4 (pantothenate kinase 4 (inactive))
- FRMD8P1 (FERM domain containing 8 pseudogene 1)
- POLR3G (RNA polymerase III subunit G)
- SLC22A3 (solute carrier family 22 member 3)
- ATP13A1 (ATPase 13A1)
- ATXN2 (ataxin 2)
- DEPTOR (DEP domain containing MTOR interacting protein)
- CEP170 (centrosomal protein 170)
- EPB41L2 (erythrocyte membrane protein band 4.1 like 2)
- ALS2 (alsin Rho guanine nucleotide exchange factor ALS2)
- PTTG2 (pituitary tumor-transforming 2)
- PTTG3P (pituitary tumor-transforming 3, pseudogene)
- LIMK1 (LIM domain kinase 1)
- BCL2L13 (BCL2 like 13)
- KMT5A (lysine methyltransferase 5A)
- CNPY3 (canopy FGF signaling regulator 3)
- SHARPIN (SHANK associated RH domain interactor)

Gene list: PMC8390679-41467 2021 25186 MOESM5 ESM.xlsx-PBX3-Unnamed 2 PBX3
Study: PMC8390679
